Organism: Homo sapiens
Source: Enrichr library InterPro Domains 2019
Set type: genes whose proteins contain a domain or belong to a family
Resource: https://www.ebi.ac.uk/interpro/

Genes (29):
- CRYBG3 (crystallin beta-gamma domain containing 3)
- GALNT12 (polypeptide N-acetylgalactosaminyltransferase 12)
- GALNT17 (polypeptide N-acetylgalactosaminyltransferase 17)
- GALNT8 (polypeptide N-acetylgalactosaminyltransferase 8)
- GALNT11 (polypeptide N-acetylgalactosaminyltransferase 11)
- GALNT6 (polypeptide N-acetylgalactosaminyltransferase 6)
- DCDC1 (doublecortin domain containing 1)
- GALNT14 (polypeptide N-acetylgalactosaminyltransferase 14)
- GALNT9 (polypeptide N-acetylgalactosaminyltransferase 9)
- PLA2R1 (phospholipase A2 receptor 1)
- CRYBG1 (crystallin beta-gamma domain containing 1)
- MRC1 (mannose receptor C-type 1)
- GALNT13 (polypeptide N-acetylgalactosaminyltransferase 13)
- GALNT18 (polypeptide N-acetylgalactosaminyltransferase 18)
- MAB21L2 (mab-21 like 2)
- MRC2 (mannose receptor C-type 2)
- GALNT4 (polypeptide N-acetylgalactosaminyltransferase 4)
- GALNT7 (polypeptide N-acetylgalactosaminyltransferase 7)
- GALNT1 (polypeptide N-acetylgalactosaminyltransferase 1)
- GALNT3 (polypeptide N-acetylgalactosaminyltransferase 3)
- GALNT15 (polypeptide N-acetylgalactosaminyltransferase 15)
- LY75 (lymphocyte antigen 75)
- GALNTL6 (polypeptide N-acetylgalactosaminyltransferase like 6)
- CRYBG2 (crystallin beta-gamma domain containing 2)
- GALNT10 (polypeptide N-acetylgalactosaminyltransferase 10)
- GALNT16 (polypeptide N-acetylgalactosaminyltransferase 16)
- GALNT5 (polypeptide N-acetylgalactosaminyltransferase 5)
- PRPF19 (pre-mRNA processing factor 19)
- GALNT2 (polypeptide N-acetylgalactosaminyltransferase 2)

Set: Ricin B, lectin domain
